GO term: phototransduction, visible light
Species: Drosophila melanogaster
Database: Gene Ontology annotations
Description: The sequence of reactions within a cell required to convert absorbed photons from visible light into a molecular signal. A visible light stimulus is electromagnetic radiation that can be perceived visually by an organism; for organisms lacking a visual system, this can be defined as light with a wavelength within the range 380 to 780 nm.
Identifier: GO:0007603
Synonyms: visual cascade; visual transduction
Parent terms: is a phototransduction; is a detection of visible light
Child terms with annotated genes: G protein-coupled opsin signaling pathway (12)
Aspect: biological process
Evidence codes: IGI genetic interaction; IMP mutant phenotype

Genes annotated directly (10):
- Gprk1 (G protein-coupled receptor kinase 1): involved in, IMP PMID:15289614
- Inx3 (Innexin 3): involved in, IGI with ogre PMID:28806173
- ninaB (neither inactivation nor afterpotential B): involved in, IMP PMID:6399788
- ninaC (neither inactivation nor afterpotential C): involved in, IMP PMID:6399788; IMP PMID:8235618; IMP PMID:8335687
- ninaD (neither inactivation nor afterpotential D): involved in, IMP PMID:6399788
- ogre (optic ganglion reduced): involved in, IGI with Inx3 PMID:28806173
- PIP5K59B (Phosphatidylinositol 4-phosphate 5-kinase 59B): involved in, IMP PMID:25633995
- rdgB (retinal degeneration B): involved in, IMP PMID:25633995
- trp (transient receptor potential): involved in, IMP PMID:8646774
- trpl (transient receptor potential-like): involved in, IMP PMID:8646774

Further genes annotated to more specific terms (10):
- Cam (Calmodulin)
- Cds (CDP-diacylglycerol synthase)
- Galphaq (G protein alpha subunit q)
- Gbeta76C (G protein beta subunit 76C)
- Gycalpha99B (Guanylyl cyclase alpha-subunit at 99B)
- ninaE (neither inactivation nor afterpotential E)
- norpA (no receptor potential A)
- rdgA (retinal degeneration A)
- Rh7 (Rhodopsin 7)
- stops (slow termination of phototransduction)
